MAPK1 (mitogen-activated protein kinase 1)
Homo sapiens, KEA3, Cheng.PPI library

Content: binding partners compiled by Cheng and colleagues

Interacting proteins (213):
ALK, AR, ARHGAP9, ARHGEF2, ARRB1, ARRB2, ATF2, ATP1A1, BCL2, BCL6, BLVRA, BRAF, C1QBP, CAD, CALCOCO1, CASP8, CASP9, CAV1, CCND1, CD19, CDC25C, CDT1, CDX2, CEBPB, CENPE,
CEP55, CIITA, CMTM3, CRP, CTSD, DAPK1, DCC, DUSP1, DUSP16, DUSP2, DUSP22, DUSP3, DUSP4, DUSP5, DUSP6, DUSP7, DUSP9, DYRK1B, EGFR, EGLN3, EIF4EBP1, ELK1, ENAH, EP300, EPOR,
ERF, ESR1, ETS1, FCGR2B, FHL3, FOS, FRS2, FRS3, GAB1, GAB2, GABRR1, GAPDH, GATA1, GATA2, GATA4, GJA1, GMFB, GNPTAB, GORASP2, GRB10, GRB2, H2AC4, H4C1, HDAC4, HLA-B,
HSF4, HSP90AA1, ID2, IER3, IFI35, IFNAR1, IQGAP1, IRS1, JUND, KHDRBS1, KLF11, KRT17, KRT8, KSR1, KSR2, LAMTOR3, LCK, LIFR, LIPE, LRPAP1, MAFA, MAP2K1, MAP2K2, MAP3K1, MAPK14,
MAPK8, MAPKAPK2, MAPKAPK5, MBP, MCL1, METAP2, MICOS10, MITF, MKNK1, MKNK2, MTIF3, MTPN, MYB, MYC, NCOA1, NCOA3, NDE1, NEFH, NEK2, NGFR, NKX2-1, NR3C1, NR4A1, NR5A1, NTRK3,
NUP153, PACSIN3, PAK1, PAK2, PCLAF, PEA15, PEBP1, PECAM1, PGR, PLAT, PLCB1, PLK3, PPARA, PPARG, PPP1CA, PPP1CC, PPP1R9B, PPP2CA, PPP2R5C, PRKCD, PRKCE, PRKCZ, PRPSAP1, PTPN1, PTPN5,
PTPN7, PTPRE, PTPRH, PTPRR, PXN, RABGEF1, RAF1, RARA, RB1, RET, RGS19, RPS6KA1, RPS6KA2, RPS6KA3, RPS6KA4, RPS6KB1, RXRA, RYK, SALL1, SCNN1G, SFPQ, SH2D3C, SHANK3, SHC1, SLC9A1,
SMAD1, SMAD2, SMAD3, SMAD4, SNCA, SNCG, SORBS3, SOS1, SP1, SPRY2, SREBF1, SREBF2, STAT3, STAT5A, STAT5B, TCF3, TFCP2, TGIF1, TH, TNFRSF1A, TNFRSF25, TNFSF11, TNIK, TNIP1, TNIP2,
TNKS2, TOB1, TOP2A, TP53, TPR, TSC2, UBR5, UBTF, VAV1, VDAC1, VDR, YBX1, ZFP36
